ASF1
Saccharomyces cerevisiae, Enrichr library PPI Hub Proteins

Set type: proteins that physically interact with the named protein or belong to its complex
Resource: http://amp.pharm.mssm.edu/X2K

Genes (145):
- ACT1 (actin)
- ANP1 (Anp1p)
- ARP4 (Arp4p)
- ARP5 (actin-related protein ARP5)
- ARP7 (Arp7p)
- ARP8 (Arp8p)
- ARP9 (Arp9p)
- ASF1 (nucleosome assembly factor ASF1)
- ASG1 (Asg1p)
- BDP1 (transcription factor TFIIIB subunit BDP1)
- BRF1 (transcription factor TFIIIB subunit BRF1)
- CAJ1 (Caj1p)
- CCT7 (chaperonin-containing T-complex subunit CCT7)
- CDC14 (phosphoprotein phosphatase CDC14)
- CDC31 (centrin)
- CHAF1B
- CHD1 (chromatin-remodeling ATPase CHD1)
- CKA1 (casein kinase 2 catalytic subunit CKA1)
- CKA2 (casein kinase 2 catalytic subunit CKA2)
- CKB1 (casein kinase 2 regulatory subunit CKB1)
- CKB2 (casein kinase 2 regulatory subunit CKB2)
- CSM1 (Csm1p)
- DLS1 (Dls1p)
- DPB4 (DNA polymerase epsilon noncatalytic subunit)
- FOB1 (replication fork barrier binding protein FOB1)
- GIM3 (tubulin-binding prefolding complex subunit GIM3)
- HAP2 (transcription activator HAP2)
- HFD1 (hexadecenal dehydrogenase)
- HHF1 (histone H4)
- HHO1 (histone H1)
- HHT1 (histone H3)
- HIR1 (Hir1p)
- HIR2 (Hir2p)
- HIR3 (Hir3p)
- HIRA
- HIS3 (imidazoleglycerol-phosphate dehydratase HIS3)
- HIS4 (trifunctional histidinol dehydrogenase/phosphoribosyl-AMP cyclohydrolase/phosphoribosyl-ATP diphosphatase)
- HOS3 (histone deacetylase)
- HPC2 (Hpc2p)
- HSP78 (chaperone ATPase HSP78)
- HSP82 (Hsp90 family chaperone HSP82)
- HTA2 (histone H2A)
- HTB2 (histone H2B)
- HTZ1 (histone H2AZ)
- IES1 (Ies1p)
- IES3 (Ies3p)
- IES4 (Ies4p)
- INO80 (chromatin-remodeling ATPase INO80)
- IOC2 (Ioc2p)
- ISW1 (chromatin-remodeling ATPase ISW1)
- ISW2 (DNA translocase)
- ITC1 (Itc1p)
- JEM1 (Jem1p)
- KAP95 (karyopherin beta)
- KOG1 (ubiquitin-binding TORC1 subunit KOG1)
- LHS1 (Hsp70 family chaperone LHS1)
- MAM33 (Mam33p)
- MCM2 (MCM DNA helicase complex subunit MCM2)
- MCM4 (MCM DNA helicase complex subunit MCM4)
- MCM6 (MCM DNA helicase complex subunit MCM6)
- MCM7 (DNA replication licensing factor MCM7)
- MCX1 (Mcx1p)
- MIP1 (DNA-directed DNA polymerase gamma MIP1)
- MNR2 (putative Mg(2+) transporter MNR2)
- MOT1 (DNA-binding ATPase)
- MPH1 (3'-5' DNA helicase)
- MSH2 (mismatch repair ATPase MSH2)
- MSH6 (mismatch repair ATPase MSH6)
- NET1 (Net1p)
- NHP10 (Nhp10p)
- NHP6A (high-mobility group nucleosome-binding protein)
- NPL6 (Npl6p)
- ORC1 (origin recognition complex subunit 1)
- ORC3 (origin recognition complex subunit 3)
- ORC4 (origin recognition complex subunit 4)
- PDC2 (Pdc2p)
- PDR1 (drug-responsive transcription factor PDR1)
- PHO2 (Pho2p)
- RAD52 (recombinase RAD52)
- RAD53 (serine/threonine/tyrosine protein kinase RAD53)
- RFM1 (Rfm1p)
- RLF2 (Rlf2p)
- RNR2 (ribonucleotide-diphosphate reductase subunit RNR2)
- RNR4 (ribonucleotide-diphosphate reductase subunit RNR4)
- ROT1 (Rot1p)
- RPL14
- RPO41 (DNA-directed RNA polymerase)
- RRN10 (Rrn10p)
- RRN11 (Rrn11p)
- RRN3 (rDNA-binding RNA polymerase I transcriptional factor)
- RRN5 (Rrn5p)
- RRN9 (Rrn9p)
- RSC2 (Rsc2p)
- RSC3 (Rsc3p)
- RSC30 (Rsc30p)
- RSC4 (Rsc4p)
- RSC58 (Rsc58p)
- RSC6 (Rsc6p)
- RSC8 (Rsc8p)
- RSC9 (Rsc9p)
- RSP5 (NEDD4 family E3 ubiquitin-protein ligase)
- RTT102 (Rtt102p)
- RTT106 (Rtt106p)
- RVB1 (RuvB family ATP-dependent DNA helicase pontin)
- RVB2 (RuvB family ATP-dependent DNA helicase reptin)
- SAS2 (histone acetyltransferase)
- SAS4 (Sas4p)
- SAS5 (Sas5p)
- SEC63 (protein-transporting protein SEC63)
- SIR2 (NAD-dependent histone deacetylase SIR2)
- SIS1 (type II HSP40 co-chaperone SIS1)
- SLD3 (Sld3p)
- SNF12 (Snf12p)
- SNF5 (Snf5p)
- SNF7 (ESCRT-III subunit protein SNF7)
- SPC110 (Spc110p)
- SPC29 (Spc29p)
- SPT15 (TATA-binding protein)
- SPT5 (transcription elongation factor SPT5)
- SRP1 (karyopherin alpha)
- SSA1 (Hsp70 family ATPase SSA1)
- SSA2 (Hsp70 family chaperone SSA2)
- SSB1 (Hsp70 family ATPase SSB1)
- SSC1 (Hsp70 family ATPase SSC1)
- SSQ1 (Hsp70 family ATPase SSQ1)
- STH1 (RSC chromatin remodeling complex ATPase subunit STH1)
- SUM1 (Sum1p)
- SWI3 (Swi3p)
- TAF10 (Taf10p)
- TAF12 (Taf12p)
- TAF14 (TATA-binding protein-associated factor TAF14)
- TAF5 (chromatin modification protein)
- TAF6 (TATA-binding protein-associated factor TAF6)
- TBF1 (Tbf1p)
- TFB2 (TFIIH/NER complex subunit TFB2)
- TFC4 (transcription factor TFIIIC subunit TFC4)
- TFC6 (transcription factor TFIIIC subunit TFC6)
- TFC7 (transcription factor TFIIIC subunit TFC7)
- TOA2 (transcription initiation factor IIA subunit gamma)
- TOF2 (Tof2p)
- TOR1 (phosphatidylinositol kinase-related protein kinase TOR1)
- TRA1 (histone acetyltransferase TRA1)
- TRI1 (Tri1p)
- UAF30 (Uaf30p)
- URA2 (bifunctional carbamoylphosphate synthetase/aspartate transcarbamylase)
